Organism: Homo sapiens
Source: Harmonizome dataset Pathway Commons Protein-Protein Interactions
Set type: interacting protein
Association: protein-protein associations from low-throughput or high-throughput protein-protein interaction data
Measurement: association by data aggregation

Genes (1096):
AAK1, AAMP, ABHD10, ACACA, ACADM, ACADVL, ACAT1, ACBD5, ACOX1, ACP1, ACSL3, ACSL5, ACTA2, ACTB, ACTBL2, ACTG1, ACTG2, ACTN1, ACTN4, ADAP1, ADD1, ADD3, AGL, AGO1, AGO2,
AGO3, AGPS, AHCY, AHNAK, AHSA1, AIFM1, AIP, AKAP8L, AKT1, ALB, ALDH1B1, ALDH2, ALDH3A2, ALDH9A1, ALDOA, ALDOC, ALMS1, ALYREF, AMOT, AMOTL1, AMOTL2, AMPD1, ANK2, ANKFY1, ANKRD26,
ANP32B, ANXA1, ANXA2, ANXA4, ANXA7, AP1B1, AP2A1, AP2B1, AP3S1, APOBEC3B, ARCN1, ARF1, ARF3, ARF4, ARF5, ARF6, ARG1, ARHGAP1, ARHGAP8, ARL1, ASPH, ATG16L1, ATG2A, ATG3, ATG4A,
ATG4B, ATG5, ATG7, ATP1A1, ATP1A2, ATP5F1A, ATP5F1B, ATP5F1C, ATP5MG, ATP5PO, ATP6V1G2, AZGP1, B3GAT3, BAG2, BAG4, BCAS2, BCKDHA, BCL2L2-PABPN1, BEND5, BLMH, BLOC1S5, BRIX1, BUB3, BZW1, BZW2,
C18orf32, C1QBP, C8orf33, CAD, CALML5, CALR, CALU, CANX, CAPZA1, CAPZB, CARM1, CAT, CBR3, CBS, CCT2, CCT3, CCT4, CCT5, CCT6A, CCT7, CCT8, CD9, CDC37, CDC45, CDC5L,
CDH1, CDK1, CDK4, CDSN, CEP78, CFL1, CHD4, CHEK1, CHMP2A, CHMP4B, CHTOP, CIRBP, CIZ1, CKAP4, CKB, CLIC1, CLINT1, CLIP1, CLPB, CLPX, CLTA, CLTC, CLTCL1, CNN2, CNN3,
CNOT9, CNTROB, COA6, COPA, COPB1, COPB2, COPG1, COX11, COXFA4, CPSF1, CPSF6, CPT1A, CRKL, CRNN, CSE1L, CSNK2A1, CSNK2A2, CSRP2, CSTA, CSTB, CTNNA1, CTNNB1, CTNND1, CTPS1, CTSA,
CTSD, CUL1, CUL3, CYFIP1, CYP2C8, CYP4Z2P, CYTH1, CYTH2, CYTH3, DAP3, DARS1, DAZAP1, DCD, DDB1, DDOST, DDX1, DDX17, DDX20, DDX21, DDX24, DDX27, DDX39A, DDX3X, DDX5, DENND3,
DGAT2L7P, DHX15, DHX30, DHX36, DHX57, DHX8, DHX9, DIAPH1, DIP2B, DKC1, DLAT, DLD, DLST, DNAAF4, DNAJA1, DNAJB1, DNAJB5, DNAJB6, DNAJC10, DNAJC7, DNM2, DOCK1, DOCK7, DOK1, DOK7,
DPF2, DPP3, DRG1, DSC2, DSG1, DSG4, DSP, DSTN, DTYMK, DUSP23, DUT, DYNC1H1, DYNC1I2, DYNC1LI1, DYNC1LI2, EBNA1BP2, ECH1, ECPAS, EEF1A1, EEF1A2, EEF1B2, EEF1G, EEF2, EFTUD2, EHD1,
EHD4, EIF2AK2, EIF3B, EIF4A1, EIF5A, EIF5A2, EIF6, ELAVL1, EMILIN3, ENO1, ENO2, ENPP1, EPB41L2, EPCAM, EPDR1, EPPK1, EPRS1, ERAP1, ERH, ESYT1, ETF1, ETHE1, EWSR1, EXOSC1, EXOSC10,
EXOSC2, EXOSC3, EXOSC4, EXOSC9, EZR, F7, F8, FAM91A1, FANCI, FAR2, FASN, FAU, FBL, FBXW11, FDFT1, FKBP4, FLCN, FLG2, FLNA, FLNB, FLNC, FNBP1, FNIP1, FNTA, FOXK1,
FOXK2, FOXO3, FTO, FTSJ3, FUNDC1, FUS, FYCO1, G3BP1, G3BP2, G6PD, GABARAP, GABARAPL1, GABARAPL2, GANAB, GAPDH, GAR1, GARS1, GART, GCN1, GDI1, GET4, GFAP, GLA, GLG1, GLUD1,
GM2A, GMDS, GMPPA, GMPS, GNL3, GNPAT, GPC4, GPC6, GPI, GRB2, GRPEL1, GRSF1, GRWD1, GSN, GSTP1, GTF2I, GTF3C1, GTF3C3, GTPBP4, GUCY2F, GYG1, GYS1, GYS2, H1-0, H1-10,
H1-2, H1-3, H2AC4, H2AZ2, H2BC13, H2BC21, H2BC7, H4C6, HACD3, HADHA, HADHB, HAT1, HAX1, HK1, HLA-A, HLA-B, HLA-H, HNRNPA0, HNRNPA1, HNRNPA2B1, HNRNPA3, HNRNPAB, HNRNPC, HNRNPCL1, HNRNPD,
HNRNPDL, HNRNPF, HNRNPH1, HNRNPH2, HNRNPH3, HNRNPK, HNRNPL, HNRNPM, HNRNPR, HNRNPU, HNRNPUL1, HNRNPUL2, HP1BP3, HPRT1, HSD17B10, HSD17B4, HSDL2, HSP90AA1, HSP90AA2P, HSP90AB1, HSP90AB2P, HSP90B1, HSPA1B, HSPA1L, HSPA4,
HSPA4L, HSPA5, HSPA6, HSPA7, HSPA8, HSPA9, HSPB1, HSPD1, HSPE1, HSPH1, HYOU1, IARS1, IGF2BP1, IGF2BP2, IGF2BP3, IGHG2, IGHM, IGKV1-5, ILF2, ILF3, IMPDH2, INA, IPO5, IQCB1, IQGAP1,
IQGAP2, IQSEC1, IRGQ, IRS4, ITGA6, ITGB1, ITGB4, JUP, KARS1, KBTBD6, KBTBD7, KCNH2, KEAP1, KHDRBS1, KHSRP, KIF5B, KLHL12, KPNA2, KPNB1, KRAS, KRT1, KRT10, KRT13, KRT14, KRT16,
KRT17, KRT18, KRT2, KRT24, KRT27, KRT3, KRT31, KRT33B, KRT35, KRT4, KRT5, KRT6A, KRT6B, KRT6C, KRT71, KRT73, KRT75, KRT76, KRT77, KRT78, KRT8, KRT80, KRT82, KRT85, KRT9,
KYAT3, LAGE3, LANCL1, LARP1, LARS1, LBR, LDHA, LDHB, LETM2, LGALS3, LGALS3BP, LGALS4, LGALS7B, LGMN, LIN7A, LLGL1, LLGL2, LMNA, LONP1, LRPPRC, LRRC15, LRRC47, LRRC59, LSM2, LTV1,
LUC7L2, LYAR, MAD2L1, MAGED1, MAP1A, MAP1B, MAP1LC3A, MAP1LC3B, MAP1LC3B2, MAP1LC3C, MAP1S, MAP4, MAP7D1, MAPK1, MARCKSL1, MARK2, MARS1, MAT2A, MATR3, MAZ, MCCC2, MCM3, MCM5, MCMBP, MDH2,
MICU1, MICU2, MIF, MLF2, MMP2, MOV10, MPDZ, MPP2, MRPL38, MRPS11, MRPS14, MRPS22, MRPS9, MSH6, MTA2, MTAP, MTDH, MTHFD1, MTHFD1L, MTPN, MTREX, MX1, MYBBP1A, MYCBP2, MYH14,
MYH9, MYL6, MYO10, MYO18A, MYO1B, MYO1E, NAA15, NACA, NAMPT, NAP1L1, NAP1L4, NBR1, NCBP1, NCOA5, NCOA7, NDUFA5, NDUFS2, NEDD4, NEDD8, NEFM, NEK1, NEK9, NFKB1, NIBAN2, NIF3L1,
NIP7, NIPSNAP1, NKRF, NME1, NOC3L, NOM1, NONO, NOP2, NPEPPS, NPM1, NSDHL, NSF, NSMAF, NSUN4, NTPCR, NUCLEOLIN, NUDT1, NUDT16L1, NUDT21, NUDT4, NUP210, NUP214, NUP42, NUP88, NUP93,
NXF1, OAT, OFD1, OSBPL10, OSBPL8, P3H1, P4HA2, P4HB, PA2G4, PABPC1, PABPC4, PABPN1, PACS1, PAICS, PAIP2, PALS1, PARD6B, PARD6G, PARP1, PARS2, PATJ, PCBD1, PCBP1, PCBP2, PCCA,
PCCB, PCMT1, PCNA, PDCD6, PDCD6IP, PDHB, PDIA3, PDIA6, PDS5A, PDXK, PDZD8, PEBP1, PEF1, PFAS, PFKL, PFKP, PFN1, PFN2, PGAM1, PGAM2, PGAM5, PGK1, PHB1, PHB2, PHGDH,
PHLDB1, PI4K2A, PIGS, PIK3CG, PIP, PIPOX, PITPNB, PKM, PKN2, PKP1, PLEC, PLEK2, PLLP, PLOD1, PLOD3, PLRG1, PLS1, PLS3, POF1B, POFUT2, POLR1A, POLR2A, POLR2E, POTEE, PPA1,
PPFIA1, PPIA, PPP1CA, PPP1CC, PPP2CA, PPP2R1A, PPP2R2B, PPP3CB, PRDX1, PRDX2, PRDX3, PRDX4, PRDX6, PRH2, PRKAA1, PRKAG1, PRKAR1A, PRKAR2A, PRKCI, PRKCZ, PRKDC, PRMT1, PRMT5, PRPF19, PRPF38B,
PRPF39, PRPF6, PRPF8, PRPH, PRRC2C, PSMA6, PSMB1, PSMB2, PSMB5, PSMB6, PSMC2, PSMC3, PSMC4, PSMD2, PSME3, PSPC1, PTBP1, PTGES2, PTPN9, PUF60, PURA, PWP1, PYGL, PYGM, QARS,
QPCT, RAB11A, RAB11FIP5, RAB15, RAB1A, RAB33B, RAB35, RAB39A, RAB3GAP1, RAB3GAP2, RAB6A, RAB7A, RABGAP1, RABL6, RAC2, RAD50, RAD54L2, RAE1, RALA, RALB, RAN, RANBP1, RANBP2, RANBP6, RAPGEF2,
RASSF1, RASSF5, RASSF8, RB1CC1, RBBP4, RBBP6, RBM12B, RBM14, RBM15, RBM15B, RBM22, RBM28, RBM3, RBM34, RBM39, RBM45, RBM4B, RBMX, RBMXL2, RCBTB1, RCC2, RCN1, RCN2, RDX, REPS1,
RFC1, RFC2, RFC3, RFC4, RFC5, RHEB, RNMT, RNPS1, RO60, RPF2, RPL10, RPL10A, RPL10L, RPL11, RPL12, RPL13, RPL13A, RPL14, RPL15, RPL17, RPL18, RPL18A, RPL19, RPL21, RPL22,
RPL23, RPL23A, RPL24, RPL26L1, RPL27, RPL28, RPL3, RPL30, RPL31, RPL34, RPL35A, RPL36, RPL37A, RPL38, RPL4, RPL5, RPL6, RPL7, RPL7A, RPL7L1, RPL8, RPLP0, RPLP1, RPLP2, RPN1,
RPN2, RPS10, RPS11, RPS13, RPS14, RPS15A, RPS16, RPS17, RPS18, RPS19, RPS2, RPS20, RPS23, RPS24, RPS25, RPS3, RPS3A, RPS4X, RPS5, RPS6, RPS7, RPS8, RPS9, RPTN, RRAS,
RRP1, RRS1, RSL1D1, RTCB, RTRAF, RUVBL1, RUVBL2, S100A11, S100A16, S100A8, S100A9, SAFB, SAFB2, SAMHD1, SAP18, SAR1A, SARNP, SARS2, SASS6, SAV1, SCCPDH, SCP2, SDHA, SDHB, SEC13,
SEC16A, SEC22B, SEC23A, SEC23B, SEC24A, SEC24B, SEC24C, SEC61A1, SEPTIN11, SEPTIN2, SEPTIN7, SEPTIN9, SERBP1, SERPINB13, SERPINB2, SERPINB3, SERPINB4, SERPINH1, SET, SF3A1, SF3B1, SF3B2, SF3B3, SF3B4, SFN,
SFPQ, SFXN1, SGPL1, SLC25A1, SLC25A13, SLC25A24, SLC25A3, SLC25A5, SLC25A6, SLK, SMARCA4, SMARCB1, SMARCC1, SMARCC2, SMC1A, SNAPIN, SNRNP200, SNRNP27, SNRNP70, SNRPA, SNRPB, SNRPB2, SNRPC, SNRPD1, SNRPD2,
SNRPD3, SNRPE, SNRPF, SNRPG, SNX5, SPICE1, SPTAN1, SPTBN1, SQOR, SQSTM1, SRP14, SRP54, SRP72, SRP9, SRPK1, SRPX, SRRM2, SRRT, SRSF1, SRSF10, SRSF11, SRSF2, SRSF3, SRSF4, SRSF5,
SRSF7, SRSF9, SSB, SSBP1, SSR4, SSRP1, STARD10, STBD1, STIP1, STK3, STK4, STRAP, STRBP, STXBP5, SUMO1, SUPT16H, SYNCRIP, TAF15, TAGLN2, TARDBP, TARS1, TBC1D15, TBC1D2B, TBC1D4, TCEAL2,
TCP1, TECPR2, TECR, TEFM, TENM3, TEX10, TF, TFG, TFRC, TGM1, TGM2, TGM3, THOC6, TIA1, TIAL1, TIMM50, TLN1, TMA16, TMC1, TMED10, TMEM109, TMEM160, TMEM33, TMLHE, TMOD2,
TMOD3, TMX1, TNRC6B, TOP1, TP53BP2, TPD52, TPD52L2, TPI1, TPM3, TPR, TRA2A, TRAP1, TRIM21, TRIM28, TRIM41, TRIM45, TRMT61B, TSC22D4, TSLIG3A, TSPAN8, TSR1, TSR2, TTBK2, TTC39B, TUBA1B,
TUBA1C, TUBA3C, TUBA4A, TUBB, TUBB1, TUBB2A, TUBB4B, TUFM, TUT4, TWNK, TXN, U2AF1, U2AF2, U2SURP, UBA5, UBA52, UBC, UBE2L3, UBE2N, UBE2R2, UBR5, UCK2, ULK1, UNC80, VARS1,
VCP, VDAC2, VIM, VPS51, VSIG8, VSNL1, VTA1, VTN, VWA8, WARS1, WBP2, WDFY3, WDR11, WDR45B, WDR5, WDR62, WDR77, WDR82, WRNIP1, WWC1, XPO1, XPO7, XPOT, XPR1, XRCC5,
XRCC6, XRN2, YAE1, YBX1, YBX3, YLPM1, YME1L1, YTHDC2, YTHDF2, YWHAB, YWHAE, YWHAQ, YWHAZ, ZC3H15, ZC3H18, ZC3H4, ZC3HAV1L, ZCCHC8, ZNF326, ZNF510, ZNF638

Set: GBAS
glioblastoma amplified sequence. This gene encodes a member of the NipSnap family of proteins that may be involved in vesicular transport. The encoded protein is localized to mitochondria and plays a role in oxidative phosphorylation. A pseudogene of this gene is located on the long arm of chromosome 2. Alternatively spliced transcript variants encoding multiple isoforms have been observed for this gene. [provided by RefSeq, Feb 2011] (NCBI Entrez Gene Database, 2631)
Link: http://www.ncbi.nlm.nih.gov/gene/2631
